Organism: Homo sapiens
Source: Rat Genome Database disease ontology annotations
Evidence codes: IAGP association of genotype and phenotype

Genes annotated directly (1):
- PEX3 (peroxisomal biogenesis factor 3): IAGP from ClinVar; IAGP from OMIM; IAGP from ClinVar PMID:25741868

Disease: peroxisome biogenesis disorder 10B
A peroxisomal biogenesis disorder that is characterized by the overlapping phenotypes of neonatal adrenoleukodystrophy and infantile Refsum disease and that has material basis in compound heterozygous mutation in the PEX3 gene on chromosome 6q24.
Identifier: DOID:0081440
Synonyms: PBD10B
Parent terms: is a autosomal recessive disease; is a peroxisomal biogenesis disorder
